# prostate small cell carcinoma

Organism: Homo sapiens
Source: Rat Genome Database disease ontology annotations
Evidence codes: IAGP association of genotype and phenotype

Genes annotated directly (1):
- BRCA2 (BRCA2 DNA repair associated): IAGP from ClinVar

Identifier: DOID:7141
Synonyms: prostate oat cell carcinoma; small cell carcinoma of prostate
Parent terms: is a small cell carcinoma; is a prostate carcinoma
